increased NK cell number
Mus musculus, Mouse Genome Informatics, Mammalian Phenotype annotations of single-gene genotypes

greater number of lymphocytes that can spontaneously kill a variety of target cells without prior antigenic activation via germline encoded activation receptors, and also regulate immune responses via cytokine release and direct contact with other cells

Identifier: MP:0008044
Synonyms: increased natural killer cell number
Parent terms: is a increased lymphocyte cell number; is a abnormal NK cell number
Child terms with annotated genes: increased uterine NK cell number (7); increased KLRG1-positive NK cell number (7); increased memory-marker NK cell number (9); increased immature NK cell number (7); increased mature NK cell number (6)

Genes whose perturbation gives this phenotype (50):
- 2810408A11Rik (RIKEN cDNA 2810408A11 gene): 2810408A11Rik<tm1a(EUCOMM)Wtsi>/2810408A11Rik<tm1a(EUCOMM)Wtsi>
- Adap1 (ArfGAP with dual PH domains 1): Adap1<tm1a(EUCOMM)Wtsi>/Adap1<tm1a(EUCOMM)Wtsi>
- Bach2 (BTB and CNC homology, basic leucine zipper transcription factor 2): Bach2<tm1a(EUCOMM)Wtsi>/Bach2<tm1a(EUCOMM)Wtsi>
- Bahd1 (bromo adjacent homology domain containing 1): Bahd1<tm2b(KOMP)Wtsi>/Bahd1<+>
- Bcl2l11 (BCL2 like 11): Bcl2l11<tm1.1Ast>/Bcl2l11<tm1.1Ast> PMID:17618288
- Cd38 (CD38 antigen): Cd38<em1(IMPC)Ccpcz>/Cd38<em1(IMPC)Ccpcz>
- Crx (cone-rod homeobox): Crx<em1(IMPC)Ccpcz>/Crx<em1(IMPC)Ccpcz>
- Cxcr4 (C-X-C motif chemokine receptor 4): Cxcr4<tm1.1Bala>/Cxcr4<+> PMID:21911833
- Dcaf15 (DDB1 and CUL4 associated factor 15): Dcaf15<tm1a(EUCOMM)Hmgu>/Dcaf15<tm1a(EUCOMM)Hmgu>
- Dcaf5 (DDB1 and CUL4 associated factor 5): Dcaf5<em1(IMPC)Ccpcz>/Dcaf5<em1(IMPC)Ccpcz>
- Dclre1c (DNA cross-link repair 1C): Dclre1c<m1Btlr>/Dclre1c<m1Btlr>
- Dock2 (dedicator of cyto-kinesis 2): Dock2<m7Btlr>/Dock2<m7Btlr>; Dock2<m10Btlr>/Dock2<m10Btlr>; Dock2<m15Btlr>/Dock2<m15Btlr>
- E2f4 (E2F transcription factor 4): E2f4<tm1Jrn>/E2f4<tm1Jrn> PMID:10983977
- Emsy (EMSY, BRCA2-interacting transcriptional repressor): Emsy<em1(IMPC)Ccpcz>/Emsy<+>
- Fas (Fas cell surface death receptor): Fas<m1Btlr>/Fas<m1Btlr>
- Fbxw26 (F-box and WD-40 domain protein 26): Fbxw26<tm1b(KOMP)Wtsi>/Fbxw26<tm1b(KOMP)Wtsi>
- Foxo3 (forkhead box O3): Foxo3<tm1Nmt>/Foxo3<tm1Nmt> PMID:17618288
- Galnt18 (polypeptide N-acetylgalactosaminyltransferase 18): Galnt18<tm1b(KOMP)Wtsi>/Galnt18<tm1b(KOMP)Wtsi>
- H2-Q10 (histocompatibility 2, Q region locus 10): H2-Q10<tm1.1(KOMP)Mbp>/H2-Q10<tm1.1(KOMP)Mbp> PMID:30537346
- Hdac4 (histone deacetylase 4): Hdac4<em1(IMPC)Ccpcz>/Hdac4<+>
- Il18 (interleukin 18): Il18<tm1Khe>/Il18<tm1Khe> PMID:18573894
- Inpp5d (inositol polyphosphate-5-phosphatase D): Inpp5d<tm1.1Wgk>/Inpp5d<tm1.1Wgk> PMID:11896280
- Kctd9 (potassium channel tetramerisation domain containing 9): Kctd9<em1Beij>/Kctd9<em1Beij> PMID:31024568
- Lcp2 (lymphocyte cytosolic protein 2): Lcp2<tm1Geha>/Lcp2<tm1Geha> PMID:18203684
- Lig4 (ligase IV, DNA, ATP-dependent): Lig4<m1Btlr>/Lig4<m1Btlr>
- Ncr1 (natural cytotoxicity triggering receptor 1): Ncr1<noe>/Ncr1<noe> PMID:22267813
- P2rx5 (purinergic receptor P2X, ligand-gated ion channel, 5): P2rx5<tm1Lex>/P2rx5<tm1Lex>
- Prkcd (protein kinase C, delta): Prkcd<m2Btlr>/Prkcd<m2Btlr>
- Prkdc (protein kinase, DNA activated, catalytic polypeptide): Prkdc<scid>/Prkdc<scid> PMID:8806787; Prkdc<tm1Get>/Prkdc<tm1Get> PMID:9768755; Prkdc<m12Btlr>/Prkdc<m12Btlr>; 1 more
- Ptprc (protein tyrosine phosphatase receptor type C): Ptprc<tm1Tyb>/Ptprc<tm1Tyb> PMID:15867094
- Rag1 (recombination activating 1): Rag1<tm1Mom>/Rag1<tm1Mom> PMID:14557749
- Rasgrp1 (RAS guanyl releasing protein 1): Rasgrp1<m1Btlr>/Rasgrp1<m1Btlr>; Rasgrp1<m2Btlr>/Rasgrp1<m2Btlr>; Rasgrp1<m3Btlr>/Rasgrp1<m3Btlr>; 1 more
- Rhbdd3 (rhomboid domain containing 3): Rhbdd3<tm1Caox>/Rhbdd3<tm1Caox> PMID:23610400
- Rhoh (ras homolog family member H): Rhoh<tm1Brak>/Rhoh<tm1Brak> PMID:17119112
- Rras2 (RAS oncogene related 2): Rras2<em1(IMPC)Ccpcz>/Rras2<em1(IMPC)Ccpcz>
- Secisbp2 (SECIS binding protein 2): Secisbp2<tm1a(EUCOMM)Wtsi>/Secisbp2<+>
- Setx (senataxin): Setx<tm1b(EUCOMM)Wtsi>/Setx<tm1b(EUCOMM)Wtsi>
- Sik3 (SIK family kinase 3): Sik3<tm1a(EUCOMM)Hmgu>/Sik3<tm1a(EUCOMM)Hmgu>
- Sms (spermine synthase): Sms<tm1a(EUCOMM)Wtsi>/Y PMID:24652767
- Spns2 (SPNS lysolipid transporter 2, sphingosine-1-phosphate): Spns2<tm1a(KOMP)Wtsi>/Spns2<tm1a(KOMP)Wtsi> PMID:24652767
- Stk4 (serine/threonine kinase 4): Stk4<m1Btlr>/Stk4<m1Btlr>; Stk4<m2Btlr>/Stk4<m2Btlr>
- Tbx21 (T-box 21): Tbx21<duane>/Tbx21<duane> PMID:19808259
- Tnfrsf10b (tumor necrosis factor receptor superfamily, member 10b): Tnfrsf10b<tm1Wnt>/Tnfrsf10b<tm1Wnt> PMID:15589175
- Tnfrsf1a (tumor necrosis factor receptor superfamily, member 1a): Tnfrsf1a<em1(IMPC)Ccpcz>/Tnfrsf1a<em1(IMPC)Ccpcz>
- Tnfsf12 (tumor necrosis factor (ligand) superfamily, member 12): Tnfsf12<tm1Ash>/Tnfsf12<tm1Ash> PMID:16325585
- Tnfsf15 (tumor necrosis factor (ligand) superfamily, member 15): Tnfsf15<tm1Lex>/Tnfsf15<tm1Lex>
- Tspo (translocator protein): Tspo<tm1.1Guwu>/Tspo<tm1.1Guwu> PMID:25406832
- Uhrf1 (ubiquitin-like, containing PHD and RING finger domains, 1): Uhrf1<tm1a(EUCOMM)Wtsi>/Uhrf1<+>
- Xpa (xeroderma pigmentosum, complementation group A): Xpa<tm1Tnka>/Xpa<tm1Tnka> PMID:10383746
- Xpnpep1 (X-prolyl aminopeptidase (aminopeptidase P) 1, soluble): Xpnpep1<tm1a(KOMP)Wtsi>/Xpnpep1<tm1a(KOMP)Wtsi>

Further genes annotated to more specific terms (26):
Adm, Arhgef1, Arpc1b, Asb2, Clpp, Cluh, Cog6, Comt, Cxcr2, Gm36723, Gmds, Ifng, Ifngr1, Il18bp, Itgb7, Lif, Ncf2, Pclaf, Pepd, Pgap4, Prl7d1, Spink14, Spink6, Tmem127, Tmprss6,
Zscan10
